non-functioning pancreatic endocrine tumor
Rattus norvegicus, Alliance of Genome Resources disease annotations

Identifier: DOID:7698
Synonyms: Non-functioning endocrine pancreatic tumors
Parent terms: is a pancreatic cancer; is a islet cell tumor
Evidence codes: IEA electronic annotation

Associated genes (2):
- Cdk6 (cyclin-dependent kinase 6): marker via orthology, IEA based on CDK6 (Hsa)
- Cdk4 (cyclin-dependent kinase 4): marker via orthology, IEA based on CDK4 (Hsa)
